peptidyl-cysteine S-nitrosylase activity
Danio rerio, Gene Ontology annotations

Catalysis of the transfer of a nitric oxide (NO) group to a sulphur atom within a cysteine residue of a protein.

Identifier: GO:0035605
Synonyms: S-nitrosylase activity
Parent terms: is a transferase activity, transferring nitrogenous groups; is a catalytic activity, acting on a protein
Aspect: molecular function
Evidence codes: IEA electronic annotation; ISS sequence or structural similarity

Genes annotated directly (1):
- gapdh (glyceraldehyde-3-phosphate dehydrogenase): enables, ISS; IEA
